GOBP_REGULATION_OF_PROTEASOMAL_UBIQUITIN_DEPENDENT_PROTEIN_CATABOLIC_PROCESS
Mus musculus, MSigDB 2026.2.Mm, GO biological process

regulation of proteasomal ubiquitin-dependent protein catabolic process

Exact source: GO:0032434

Members (140):
Akt1, Araf, Atg7, Aurka, Axin1, Axin2, Bag5, Bag6, Bbs7, Caml, Cbfa2t3, Cbx4, Ccar2, Ccdc6, Cdc20, Cdc20b, Chfr, Clec16a, Clu, Commd1, Cop1, Csnk1a1, Csnk1d, Csnk1e, Csnk2a2,
Csnk2b, Dab2, Dda1, Ddrgk1, Desi1, Det1, Dnajb2, Dvl1, Eif3h, Fbxo22, Fbxo32, Fbxo38, Fbxw7, Fbxw8, Fhit, Foxf2, Fzr1, Gabarap, Gba1, Gclc, Gipc1, Glmn, Gna12, Gsk3a, Gsk3b,
Hamp, Hamp2, Hfe, Hsp90ab1, Hspa1a, Hspa1b, Hspbp1, Igf2bp2, Il33, Kat2a, Klhl40, Lrrk2, Map1a, Mapk3, Mapk8, Mapk9, Mdm2, Mtm1, Mtor, N4bp1, Nkd2, Nop53, Nub1, Ogt, Pabir1,
Pabir2, Pabpn1l, Paqr3, Park7, Pbk, Phf20l1, Pias1, Plk1, Plk2, Plk3, Prickle1, Prkn, Psen1, Psen2, Psmd10, Rack1, Rad23a, Rad23b, Rbx1, Rchy1, Rnf180, Rpl11, Rybp, Senp1, Set,
Sh3rf2, Shh, Sirt1, Sirt2, Sirt6, Smarcc1, Socs4, Socs5, Stk33, Stub1, Styx, Sumo1, Sumo2, Taf9, Tlk2, Trf, Trib1, Trib2, Trib3, Trim39, Ttc36, Ube2k, Ube2v2, Ubqln4, Ubxn1,
Uchl5, Ufl1, Usp26, Usp38, Usp5, Usp7, Usp9x, Vcp, Wac, Wnt10b, Xpo1, Zer1, Zfand2a, Zfp418, Zyg11b
